arginase activity
Xenopus laevis, Gene Ontology annotations

Catalysis of the reaction: L-arginine + H2O = L-ornithine + urea.

Identifier: GO:0004053
Parent terms: is a hydrolase activity, acting on carbon-nitrogen (but not peptide) bonds, in linear amidines
Aspect: molecular function
Evidence codes: IEA electronic annotation

Genes annotated directly (3):
- arg1.L (arginase 1 L homeolog): enables, IEA
- arg2.L (arginase 2 L homeolog): enables, IEA
- arg2.S (arginase 2 S homeolog): enables, IEA
